telomerase holoenzyme complex assembly
Macaca mulatta, Gene Ontology annotations

The aggregation, arrangement and bonding together of a set of components to form a telomerase holoenzyme complex.

Identifier: GO:1905323
Synonyms: telomerase holoenzyme complex formation
Parent terms: is a protein-RNA complex assembly
Aspect: biological process
Evidence codes: IBA biological aspect of ancestor; IEA electronic annotation

Genes annotated directly (2):
- A0A1D5QRA2: involved in, IBA
- PTGES3 (prostaglandin E synthase 3): involved in, IEA; IBA

Genes annotated directly: involved in, IEA (4):
- HSP90AA1 (heat shock protein 90 alpha family class A member 1)
- HSP90AB1 (heat shock protein 90 alpha family class B member 1)
- NAF1 (nuclear assembly factor 1 ribonucleoprotein)
- NVL (nuclear VCP like)
